Organism: Homo sapiens
Source: Enrichr library HMDB Metabolites
Set type: enzymes and proteins linked to a metabolite
Resource: http://www.hmdb.ca/downloads

Genes (11):
NUDT5, PGM1, PGM3, PRPS1, PRPS1L1, PRPS2, RBKS, RPIA, TKT, TKTL1, TKTL2

Gene set: D-Ribose 5-phosphate (HMDB01548)
